EDA2R
Homo sapiens, miEAA, miRTarBase mature

microRNAs (40):
- hsa-miR-1224-5p
- hsa-miR-6760-5p
- hsa-miR-6133
- hsa-miR-3150b-3p
- hsa-miR-3915
- hsa-miR-1249-5p
- hsa-miR-7113-5p
- hsa-miR-28-5p
- hsa-miR-6894-5p
- hsa-miR-297
- hsa-miR-7847-3p
- hsa-miR-7154-3p
- hsa-miR-6130
- hsa-miR-223-5p
- hsa-miR-6858-5p
- hsa-miR-147a
- hsa-miR-3911
- hsa-miR-4711-3p
- hsa-miR-3924
- hsa-miR-6818-5p
- hsa-miR-4524a-3p
- hsa-miR-6129
- hsa-miR-574-5p
- hsa-miR-511-3p
- hsa-miR-3139
- hsa-miR-765
- hsa-miR-6127
- hsa-miR-4510
- hsa-miR-4779
- hsa-miR-484
- hsa-miR-6867-5p
- hsa-miR-567
- hsa-miR-4689
- hsa-miR-4302
- hsa-miR-4796-5p
- hsa-miR-6797-5p
- hsa-miR-708-5p
- hsa-miR-766-5p
- hsa-miR-4784
- hsa-miR-4455
